GO term: protein modification process
Species: Nakaseomyces glabratus CBS 138
Database: Gene Ontology annotations
Description: The covalent alteration of one or more amino acids occurring in proteins, peptides and nascent polypeptides (co-translational, post-translational modifications). Includes the modification of charged tRNAs that are destined to occur in a protein (pre-translation modification).
Identifier: GO:0036211
Synonyms: cellular protein modification process; process resulting in protein modification; protein modification
Parent terms: is a protein metabolic process; is a macromolecule modification
Child terms with annotated genes: protein phosphorylation (107); protein dephosphorylation (13); protein lipidation (1); protein deglycosylation (2); protein alkylation (4); protein dealkylation (1); protein histidyl modification to diphthamide (1); peptidyl-arginine modification (1); peptidyl-lysine modification (1); peptidyl-methionine modification (2); peptidyl-proline modification (7); metal incorporation into metallo-sulfur cluster (1); protein prenylation (2); N-terminal protein amino acid modification (4); protein acylation (3); post-translational protein modification (22)
Aspect: biological process
Evidence codes: IEA electronic annotation

Genes annotated directly: acts upstream of or within, IEA (6):
- CAGL0G08404g
- CAGL0H03927g
- CAGL0H08503g
- CAGL0J04840g
- CAGL0K00319g
- CAGL0M10912g

Further genes annotated to more specific terms (163):
ATG1, BCK1, BRE1, CAGL0A04301g, CAGL0A04477g, CAGL0B01925g, CAGL0B03377g, CAGL0B03509g, CAGL0B04147g, CAGL0B04301g, CAGL0C00517g, CAGL0C02893g, CAGL0C03509g, CAGL0C04499g, CAGL0C04609g, CAGL0C05005g, CAGL0C05423g, CAGL0D01694g, CAGL0D02002g, CAGL0D02244g, CAGL0D02772g, CAGL0D06600g, CAGL0E00649g, CAGL0E04070g, CAGL0E04136g,
CAGL0E04796g, CAGL0E05720g, CAGL0F00649g, CAGL0F00913g, CAGL0F03311g, CAGL0F03707g, CAGL0F05973g, CAGL0F06809g, CAGL0F08415g, CAGL0F09075g, CAGL0G01320g, CAGL0G01716g, CAGL0G02563g, CAGL0G02607g, CAGL0G03047g, CAGL0G04455g, CAGL0G05247g, CAGL0G05720g, CAGL0G06138g, CAGL0G07733g, CAGL0G09020g, CAGL0H00979g, CAGL0H01639g, CAGL0H01705g, CAGL0H01837g,
CAGL0H03245g, CAGL0H03553g, CAGL0H04301g, CAGL0H05335g, CAGL0H06259g, CAGL0H07535g, CAGL0H08019g, CAGL0H08547g, CAGL0H09152g, CAGL0H10186g, CAGL0H10208g, CAGL0H10318g, CAGL0I03498g, CAGL0I04422g, CAGL0I05038g, CAGL0I05390g, CAGL0I05456g, CAGL0I05522g, CAGL0I06248g, CAGL0I06765g, CAGL0I07513g, CAGL0I08349g, CAGL0I08899g, CAGL0I09064g, CAGL0I09240g,
CAGL0I09504g, CAGL0J01067g, CAGL0J03256g, CAGL0J03432g, CAGL0J03520g, CAGL0J03872g, CAGL0J04576g, CAGL0J04972g, CAGL0J05082g, CAGL0J05940g, CAGL0J08657g, CAGL0J09108g, CAGL0J09988g, CAGL0J10736g, CAGL0J11308g, CAGL0J11352g, CAGL0J11638g, CAGL0K00693g, CAGL0K01617g, CAGL0K01661g, CAGL0K02167g, CAGL0K02299g, CAGL0K04301g, CAGL0K05709g, CAGL0K06479g,
CAGL0K07458g, CAGL0K08514g, CAGL0K10604g, CAGL0K11275g, CAGL0K11550g, CAGL0K11990g, CAGL0K12496g, CAGL0L01639g, CAGL0L02827g, CAGL0L06820g, CAGL0L07810g, CAGL0L09174g, CAGL0L11330g, CAGL0L11550g, CAGL0L12650g, CAGL0M02299g, CAGL0M02519g, CAGL0M03729g, CAGL0M07359g, CAGL0M08030g, CAGL0M08316g, CAGL0M08360g, CAGL0M08404g, CAGL0M09361g, CAGL0M10153g,
CAGL0M11396g, CAGL0M13167g, CAGL0M13541g, CAGL0M13783g, CBK1, CKA1, CKA2, CPR1, CPR5, CPR6, DUN1, FUS3, GCN2, HOG1, IRE1, KSS1, MKK1, NMT1, PBS2, PEX10, PEX4, PHO85, PKH2, RAD53, RAD6,
RAM2, RIM15, ROT2, SKY1, SLT2, SNF1, SSK2, STE11, VPS15, YAK1, YFH1, YGK3, YPK2
